iron ion transmembrane transporter activity
Sus scrofa, Gene Ontology annotations

Enables the transfer of iron (Fe) ions from one side of a membrane to the other.

Identifier: GO:0005381
Synonyms: iron cation channel activity; iron channel activity; iron transporter activity; transmembrane iron ion permease activity; transmembrane iron permease activity
Parent terms: is a transition metal ion transmembrane transporter activity
Child terms with annotated genes: ferrous iron transmembrane transporter activity (5)
Aspect: molecular function
Evidence codes: IBA biological aspect of ancestor; IEA electronic annotation; ISS sequence or structural similarity

Genes annotated directly (5):
- SLC25A37 (solute carrier family 25 member 37): enables, IEA
- SLC25A28 (solute carrier family 25 member 28): enables, IEA
- A0A8W4FMP0: enables, IEA
- SLC11A1 (solute carrier family 11 member 1): enables, IBA; IEA; ISS
- SLC40A1 (solute carrier family 40 member 1): enables, IEA; IBA

Further genes annotated to more specific terms (1):
MMGT1
